N6-(1,2-dicarboxyethyl)AMP AMP-lyase (fumarate-forming) activity
Mus musculus, Gene Ontology annotations

Catalysis of the reaction: N6-(1,2-dicarboxyethyl)AMP = fumarate + AMP.

Identifier: GO:0004018
Parent terms: is a amidine-lyase activity
Aspect: molecular function
Evidence codes: IBA biological aspect of ancestor; IDA direct assay; IEA electronic annotation; ISA sequence alignment; ISO sequence orthology

Genes annotated directly (1):
- Adsl (adenylosuccinate lyase): enables, IDA (part of 'de novo' AMP biosynthetic process) PMID:5891253; IDA PMID:5891253; IEA; IBA; 2 more
